Organism: Homo sapiens
Source: Gene Ontology annotations
Aspect: molecular function
Evidence codes: IBA biological aspect of ancestor; IDA direct assay; IEA electronic annotation

Genes annotated directly (1):
- PPP3R2 (protein phosphatase 3 regulatory subunit B, beta): enables, IDA PMID:26429887; IBA; IEA

Genes annotated directly: enables, IBA (4):
PPP3R1, RCAN1, RCAN2, RCAN3

GO term: calcium-dependent protein serine/threonine phosphatase regulator activity
Binds to and modulates of the activity of the enzyme calcium-dependent protein serine/threonine phosphatase.
Identifier: GO:0008597
Parent terms: is a protein phosphatase regulator activity
